Hematopoietic stem cell, Corneal endothelium
Homo sapiens, CellMarker 2.0

Cell Ontology: CL:0000037
Papers: Evaluation of stem cell components in retrocorneal membranes. Journal of Korean medical science 2014 (PMID 24932088)
Tissue: Corneal endothelium
Condition: normal

Marker genes (3):
- CD34 (CD34 molecule): experiment (PMID 24932088)
- KIT (KIT proto-oncogene, receptor tyrosine kinase): experiment (PMID 24932088)
- PROM1 (prominin 1): reported as CD133; experiment (PMID 24932088)
